# Cowden disease

Organism: Homo sapiens
Source: GenCC gene-disease validity submissions

Genes (1):
- PTEN (phosphatase and tensin homolog): supportive (autosomal dominant, Orphanet)

Identifier: MONDO:0016063
